Organism: Homo sapiens
Source: Human Protein Atlas

Genes (8):
- ATP1A1 (ATPase Na+/K+ transporting subunit alpha 1)
- CLDN16 (claudin 16)
- CLDN19 (claudin 19)
- CNNM2 (cyclin and CBS domain divalent metal cation transport mediator 2)
- EGF (epidermal growth factor)
- FXYD2 (FXYD domain containing ion transport regulator 2)
- RRAGD (Ras related GTP binding D)
- TRPM6 (transient receptor potential cation channel subfamily M member 6)

Gene class: Primary hypomagnesemia
